Organism: Rattus norvegicus
Source: miEAA, GO Annotations indirect mature

microRNAs (2):
- rno-miR-30c-1-3p
- rno-miR-384-5p

microRNA set: 1-phosphatidylinositol-3-kinase activity (GO:0016303)
